Organism: Caenorhabditis elegans
Source: Gene Ontology annotations
Aspect: molecular function
Evidence codes: IEA electronic annotation

Genes annotated directly (1):
- T25B9.1 (Aminotransferase class I/classII large domain-containing protein): enables, IEA

GO term: glycine C-acetyltransferase activity
Catalysis of the reaction: acetyl-CoA + glycine = L-2-amino-3-oxobutanoate + CoA.
Identifier: GO:0008890
Parent terms: is a C-acetyltransferase activity; is a amino acid acyltransferase activity
